positive regulation of blood vessel endothelial cell proliferation involved in sprouting angiogenesis (GO:1903589)
Homo sapiens, miEAA, GO Annotations mature

microRNAs (14):
- hsa-let-7b-5p
- hsa-miR-101-3p
- hsa-miR-10a-5p
- hsa-miR-10b-5p
- hsa-miR-126-3p
- hsa-miR-126-5p
- hsa-miR-132-3p
- hsa-miR-146a-5p
- hsa-miR-21-5p
- hsa-miR-23a-3p
- hsa-miR-27a-3p
- hsa-miR-27b-3p
- hsa-miR-487b-3p
- hsa-miR-503-5p
